Organism: Homo sapiens
Source: miEAA, NPInter mature

microRNAs (16):
hsa-miR-488-3p hsa-miR-330-3p hsa-miR-939-5p hsa-miR-193b-3p hsa-miR-217-5p hsa-miR-493-5p hsa-miR-449b-3p hsa-miR-4313 hsa-miR-133b hsa-miR-219a-5p hsa-miR-1193 hsa-miR-4782-5p hsa-miR-449a hsa-miR-490-3p hsa-miR-328-3p hsa-miR-331-3p

microRNA set: GLTSCR2
